# Resistance to Insulin-Like Growth Factor I

Organism: Homo sapiens
Source: DisGeNET, all sources
Class: Disease or Syndrome

Score 0.3 or more (1):
- IGF1R (insulin like growth factor 1 receptor)

Score 0.1 to 0.3 (1):
- IGF1 (insulin like growth factor 1)

Score below 0.1, mostly text-mined (53):
IGF2, AKT1, EGFR, INSR, PIK3CA, PIK3CB, PIK3CD, PIK3CG, GRK2, AREG, ESR1, IGFBP3, EZR, IRS2, ACTB, ALK, ANXA5, APBB1, BCL3, CASP3, CEBPA, ABCC2, ERBB3, GH1, GHRHR,
GPER1, GRB10, HIF1A, IGF2R, IRS1, ITGB1, KRAS, MST1R, MTAP, PAK2, PIK3R1, STAT3, STK11, VEGFA, CXCR4, PIK3R3, IGF2BP3, GDE1, SALL4, KLHL1, GIGYF1, PPP1R1B, MIR99A, MIR379, MIR383,
MIR193B, SYCE1L, IRAIN

UMLS: C1849157
